Organism: Mus musculus
Source: miEAA, GO Annotations indirect mature

microRNAs (228):
mmu-miR-136-5p, mmu-miR-377-3p, mmu-miR-146b-5p, mmu-miR-27a-3p, mmu-miR-804, mmu-miR-467g, mmu-miR-17-5p, mmu-miR-3089-5p, mmu-miR-302c-3p, mmu-miR-466i-3p, mmu-miR-467d-3p, mmu-miR-466q, mmu-miR-1187, mmu-miR-17-3p, mmu-miR-488-3p, mmu-miR-297c-3p, mmu-miR-871-5p, mmu-miR-106b-5p, mmu-miR-199a-3p, mmu-miR-30e-5p, mmu-miR-448-3p, mmu-miR-29a-3p, mmu-miR-125a-5p, mmu-miR-686, mmu-miR-126a-3p,
mmu-miR-1251-5p, mmu-miR-693-5p, mmu-miR-340-5p, mmu-miR-329-5p, mmu-miR-126a-5p, mmu-miR-181b-5p, mmu-miR-200b-3p, mmu-miR-582-5p, mmu-miR-466e-5p, mmu-miR-297b-5p, mmu-miR-3473a, mmu-miR-122-5p, mmu-miR-211-5p, mmu-miR-302d-3p, mmu-miR-185-5p, mmu-miR-709, mmu-miR-3473c, mmu-miR-1896, mmu-miR-107-3p, mmu-miR-511-3p, mmu-miR-362-5p, mmu-miR-669i, mmu-miR-466a-3p, mmu-miR-1946a, mmu-miR-16-5p,
mmu-miR-1199-5p, mmu-miR-1897-3p, mmu-miR-1971, mmu-miR-501-5p, mmu-miR-7b-5p, mmu-miR-761, mmu-miR-344d-3p, mmu-miR-466k, mmu-miR-669j, mmu-miR-670-5p, mmu-miR-15a-5p, mmu-miR-294-3p, mmu-miR-362-3p, mmu-miR-106a-5p, mmu-miR-466e-3p, mmu-miR-5113, mmu-miR-687, mmu-miR-467f, mmu-miR-467c-3p, mmu-miR-497a-5p, mmu-miR-467b-3p, mmu-miR-133a-3p, mmu-miR-361-5p, mmu-miR-302a-3p, mmu-miR-3105-5p,
mmu-miR-384-3p, mmu-miR-425-5p, mmu-miR-592-5p, mmu-miR-344e-3p, mmu-miR-466o-3p, mmu-miR-19b-3p, mmu-miR-541-5p, mmu-miR-29b-3p, mmu-miR-344f-3p, mmu-miR-329-3p, mmu-miR-449c-5p, mmu-miR-29b-1-5p, mmu-miR-101a-3p, mmu-miR-378b, mmu-miR-290a-3p, mmu-miR-7013-3p, mmu-miR-200a-3p, mmu-miR-669c-3p, mmu-miR-93-5p, mmu-miR-1195, mmu-miR-449b, mmu-miR-466i-5p, mmu-miR-343, mmu-miR-1897-5p, mmu-miR-10a-5p,
mmu-miR-298-5p, mmu-miR-3065-5p, mmu-miR-544-5p, mmu-miR-3087-3p, mmu-miR-214-3p, mmu-miR-466d-3p, mmu-miR-1907, mmu-miR-3102-5p, mmu-miR-339-5p, mmu-miR-499-5p, mmu-miR-669n, mmu-miR-105, mmu-miR-669b-5p, mmu-miR-3110-5p, mmu-miR-471-3p, mmu-miR-31-5p, mmu-miR-181d-5p, mmu-miR-764-5p, mmu-miR-568, mmu-miR-327, mmu-miR-3082-5p, mmu-miR-124-3p, mmu-miR-675-3p, mmu-let-7b-5p, mmu-miR-669m-3p,
mmu-miR-223-3p, mmu-miR-882, mmu-miR-466l-5p, mmu-miR-434-3p, mmu-miR-466a-5p, mmu-miR-674-5p, mmu-miR-322-5p, mmu-miR-204-5p, mmu-miR-3572-3p, mmu-miR-24-3p, mmu-miR-3072-3p, mmu-miR-297a-5p, mmu-miR-706, mmu-miR-15b-5p, mmu-miR-302b-3p, mmu-miR-1933-3p, mmu-miR-5125, mmu-miR-381-3p, mmu-miR-5127, mmu-miR-324-3p, mmu-miR-292a-3p, mmu-miR-29c-3p, mmu-miR-203-3p, mmu-miR-26a-5p, mmu-miR-103-3p,
mmu-miR-3100-3p, mmu-miR-5101, mmu-miR-20b-5p, mmu-miR-149-5p, mmu-miR-7214-5p, mmu-miR-1a-3p, mmu-miR-696, mmu-miR-3102-3p, mmu-miR-466h-5p, mmu-miR-339-3p, mmu-miR-467e-3p, mmu-miR-542-3p, mmu-miR-466n-5p, mmu-miR-410-3p, mmu-miR-125b-5p, mmu-miR-883b-5p, mmu-miR-34a-5p, mmu-miR-34b-5p, mmu-miR-703, mmu-miR-1306-5p, mmu-miR-143-3p, mmu-miR-291a-3p, mmu-miR-297c-5p, mmu-miR-466p-5p, mmu-miR-195a-5p,
mmu-miR-129-5p, mmu-miR-449a-5p, mmu-miR-295-3p, mmu-miR-342-5p, mmu-miR-142a-3p, mmu-miR-3971, mmu-miR-467a-5p, mmu-miR-1955-3p, mmu-miR-876-5p, mmu-miR-466n-3p, mmu-miR-1906, mmu-miR-212-5p, mmu-miR-7217-5p, mmu-miR-20a-5p, mmu-miR-3470b, mmu-miR-466d-5p, mmu-miR-146a-5p, mmu-miR-297b-3p, mmu-miR-1981-5p, mmu-miR-19a-3p, mmu-miR-684, mmu-miR-466f-3p, mmu-miR-758-3p, mmu-miR-335-3p, mmu-miR-10b-5p,
mmu-miR-669f-3p, mmu-miR-1903, mmu-miR-181c-5p, mmu-miR-665-3p, mmu-miR-207, mmu-miR-351-5p, mmu-miR-692, mmu-miR-301b-3p, mmu-miR-3074-2-3p, mmu-miR-466j, mmu-miR-466m-5p, mmu-miR-1198-5p, mmu-miR-741-3p, mmu-miR-466m-3p, mmu-miR-199b-3p, mmu-miR-3470a, mmu-miR-539-3p, mmu-miR-669m-5p, mmu-miR-150-5p, mmu-miR-155-5p, mmu-miR-182-5p, mmu-miR-9-5p, mmu-miR-181a-5p, mmu-miR-7234-5p, mmu-miR-34c-5p,
mmu-miR-3092-3p, mmu-miR-3965, mmu-miR-3473d

microRNA set: vesicle (GO:0031982)
